Organism: Danio rerio
Source: Gene Ontology annotations
Aspect: biological process
Evidence codes: ISS sequence or structural similarity

Genes annotated directly (1):
- mical1 (microtubule associated monooxygenase, calponin and LIM domain containing 1): involved in, ISS

GO term: sulfur oxidation
The chemical reactions and pathways resulting the addition of oxygen to elemental sulfur.
Identifier: GO:0019417
Synonyms: sulphur oxidation
Parent terms: is a sulfur compound metabolic process
